Organism: Arabidopsis thaliana
Source: Plant Cistrome DAP-seq (O'Malley et al. 2016)
Assay: DAP-seq on PCR-amplified, unmethylated leaf genomic DNA
Peaks: 2462
Target rule: peak summit from 1,000 bp upstream to 200 bp downstream of the gene start

Genes with a peak near their start (754):
LST8-1, AT4G15820, MTHSC70-2, AT2G22720, CIP4, RIP1, AT2G40350, AT3G56330, AT1G58390, COX15, AT1G26750, RS31, AT3G46210, AT5G26262, AGL90, mtHsc70-1, AT2G26790, AT1G69300, RBP47C, XTH21, NUC-L1, PRORP1, AT3G30247, AT4G08800, AT3G21540,
AT4G02040, LCR42, AT1G69290, UMAMIT14, DDB1A, AT3G14910, AT2G27710, AT3G42770, NRPB12, AT4G13615, AT3G26390, AT3G12385, MSP2, AT1G79950, AT4G15040, AT1G11520, AT2G33220, AT3G01170, AT5G18255, CAX9, FAS4, XCT, OLI2, ACLB-1, AT3G08947,
AT5G26800, PUR5, GGT1, AT1G05615, PDE312, AT5G38060, AT3G08943, AT3G55485, AT3G08000, AT5G15700, RPB5C, AT3G21805, AT1G29670, EMB2745, AT3G50040, AT3G22660, LCR28, RECA2, TOM7-2, DBP1, RPL12-B, LLG2, MMH-1, AT1G77340, AT2G29260,
TIM23-3, SLO1, RPD1, AT1G02475, AT3G09720, RBP1, LSM6B, ENODL5, AT3G28925, AT4G18593, AT5G22340, UPS5, AT5G54920, AT5G55980, AT5G11240, AT3G12390, U1A, pde194, GFA2, GR-RBP2, PPR596, AT5G03380, UBC30, BGLU13, AT1G20790,
AT2G45315, AT5G17340, AT1G30670, AT2G47340, AT5G57480, AT3G14120, AT1G44820, RPAC43, LRB3, AXR4, AT3G48820, RGP4, AT2G39600, FC1, AT5G30495, AT3G03060, AT3G28270, AT3G54085, JKD, AT1G23280, AT2G22941, AT4G04790, PAP17, NOP56, ATPMEPCRC,
AT3G59480, AT1G01115, AT2G45730, AT4G12917, AT1G67120, 3BETAHSD/D2, Mfl1, AT3G24210, AT4G36580, RPL27AB, ECT3, CUL4, AT2G19440, AT3G01130, ROC2, AT5G09270, FAP3, AT5G64880, AT4G22580, AT4G03590, AGL33, AT1G14300, AT5G38290, AT5G16930, MDAR4,
AT2G44030, AT5G52880, MINE1, AT5G15710, emb1796, AT1G77620, AT3G29580, TBL24, AT4G12750, SFR6, AT1G36280, AT5G02590, EMB140, AT1G77815, FLU, LON4, AT3G53940, AT1G68300, RR24, AT3G03920, AT3G46950, AT1G78930, TIM8, DUF2, AT2G25670,
AT4G01040, AT3G19615, AT5G46680, Cpn60beta2, AT1G79480, AT5G37940, RACK1B_AT, AT3G26540, AT3G44740, AT4G31060, AT2G18220, HSF A4A, AT2G21850, AT1G65050, AT3G17550, AT1G11510, ATA20, ATAB2, ATX2, AT5G34828, AT1G02480, AT5G37200, NAC103, AT1G62350, AT5G42010,
PERK6, AT3G28040, AT1G14060, AT4G00467, PAT2, AT1G03340, AT1G13030, ECT2, HCC2, AT3G15356, CRU3, AT5G64420, AT2G33730, EMB3131, AT1G18320, AT1G36950, PTAC12, AT2G40720, PRH75, AT1G65481, CIL, AT1G57690, AT5G62760, AT4G08028, AT3G27835,
MFP1, MEE67, RRG, TGG2, CLPP3, SWEET10, AT3G30370, XK-1, AT1G03540, CPN10, AT5G58787, AT3G15357, AT1G45207, NRT2.5, LETM1, AT4G30990, AT2G41473, AT1G29640, AT2G16880, EDA25, AT2G04850, AT4G07825, SHT, AT1G23100, AT2G02700,
AT3G01160, AT5G27340, OWL1, AT1G21950, AT1G15870, AT5G18400, AT1G69250, DUT1, AT1G60610, AT4G28400, AT4G00610, AT3G47150, RPC14, AT5G27400, AT2G04800, AT5G54910, AT5G48040, AT3G44060, AT5G37470, CPK22, RPS5B, ABO6, scpl38, AT4G36680, RSH3,
NAP57, GRP23, AT2G29430, AT1G53023, MSRB3, AT5G53440, CYL1, AT3G15910, GDPD6, NRP2, AT5G39590, AT5G37570, AT4G26795, RAN2, AT3G01410, PHB4, RLP27, emb1381, AT5G60030, AT3G57320, MIRO1, AT5G46780, AT1G08032, AT1G70360, AT3G43833,
PUP9, AT5G02050, AT4G09462, AT1G04900, NRPB5, AT1G33420, AT3G19440, AT4G02210, SDE5, AT3G29180, AT1G77550, WTF1, AT2G26720, GIF2, AT1G65483, AT3G57157, ABCG28, EMB3144, AT4G04180, AT2G45406, AT3G57940, EMB2217, AT2G19080, MEE22, PMH2,
AT5G58610, ABCF4, AT2G16710, SQE6, AT4G16045, AT1G18310, AT3G09730, TK1a, FTSZ1-1, LURE1.5, PME31, AT5G09830, ARC6, AT1G52310, NOA1, AT3G09670, AT1G40129, AT4G39630, AT2G21440, AT5G18320, AT1G67620, AT5G56368, AT2G29290, emb2746, AT4G12600,
AT5G09340, AT1G31760, FIO1, AT3G13940, AT5G59970, AT3G43880, ABCB12, AT1G75210, AT4G10290, PLC2, Cpn60beta3, TOC64-V, AT3G45560, AT5G14520, AT1G74130, NRPB6B, PTL, ORG1, AT5G26740, APK4, AT1G74630, AT1G65020, AT5G11400, AT1G08035, AT5G46580,
AT2G33847, AT5G43490, AT3G17090, HSP60, AT5G46710, AT2G39610, AT5G27120, AT4G37295, AT4G34360, AT5G27410, PUCHI, FIB1, FTA, AT1G48460, AGP5, AT4G38070, AT5G45360, AT1G77350, AT5G30490, ATRPAC42, AT5G50990, AT4G18905, AT5G38930, AT5G09840, CYP705A15,
AT3G43940, AT1G08125, AT5G16060, GH9B6, AT1G54020, GRF5, AT5G22840, AT5G54480, MAMI, AT5G27110, AT5G16640, AT4G26800, AT5G28660, AT5G37870, AT5G39960, EMB2788, AT3G17560, AT5G27330, AT1G52490, AT4G29920, AT1G11362, CCOAMT, AT1G15290, AT2G01023, FADA,
AT2G27700, AT2G11773, sks9, AT3G58290, TZP, AT4G19360, VPS45, AT3G60800, AT3G07290, ZCF125, AT2G19680, AT5G53620, AT1G61990, AT4G08406, AT4G21720, DEG7, AT5G06120, AT3G57000, AT1G30470, AT1G11710, TOC159, AT2G43210, AT5G60750, SERK4, AT5G44680,
ELF4-L1, AT3G06280, BSK5, AT2G04520, NG1, TFIIIA, AT3G53890, ATSMC2, AT4G39745, AT2G40360, GAF1, PMH1, GYRA, AT5G56452, NAC080, AT3G15909, U6acat, PPR336, NAC100, NSF, NOV, AT5G37420, AT3G22350, AT1G05210, SRT1,
AT5G57200, URH2, NVL, AT3G15590, AT3G63390, VSR1, AT3G56320, CR88, AT1G53260, PEX11D, AT5G02060, CID3, BLH7, AT2G03500, AT3G61870, PRMT1A, PLC8, AT4G29530, AT5G43960, AT3G46220, MEE13, AT5G07310, AT4G26600, NFD5, AT1G14310,
AT4G02860, AT1G61730, AT4G08580, TOM22-V, AT3G51190, AT5G27390, AT5G39220, AT1G14070, AGL34, EMB2421, HDA3, TUB2, AT3G58520, AT3G13150, AT2G48160, MCM8, AT1G19480, AT5G17440, AT5G13350, AT1G72350, AT4G29520, AT1G33790, HDR, AT2G03230, AT3G14960,
SUC8, AT5G51220, HDG4, AT2G19090, AT5G12220, AT3G58530, AT1G54290, BETA-VPE, AT1G26540, AT4G30800, AT1G18850, EDA41, POLGAMMA1, AT4G08940, AT3G43950, APC4, UBC28, AT1G60640, RTL3, AT5G20870, RNR1, AT5G67510, AT1G30240, AT2G33630, AT2G39590,
AT2G10930, CLE27, AT3G48480, AT1G77810, AT1G76400, AT5G37950, AT3G18580, AT4G18110, MIR776, LON1, AT2G45220, BIR6, AT1G13630, AT1G74580, ALPHA-SNAP1, PPAN, AT5G15750, AT4G05553, AT3G12860, AT3G57420, AT3G18210, AT5G09430, FT1, AT3G60647, LCR40,
PHB1, AT1G77570, AT5G40490, AT1G54300, SVR1, AT1G26460, FDM4, TTN9, AT4G25730, AT3G05070, VTI13, AT5G37530, LOB, AT4G12240, AT2G38300, AT2G40530, ABCI9, AT3G10310, PDE340, EMB3012, AT1G52470, AT3G45570, AT5G18403, AT1G01150, AT3G57310,
AT1G72430, ATSTE14B, STRS2, AT3G08520, AT4G31050, NAF1, NRPB10, PHL1, AT1G06710, EMB3108, UMAMIT1, EMB3120, AT4G05380, AT4G29000, EDA14, WRKY27, AT3G06530, YAO, APC2, AT2G25355, AT1G43140, AT3G41979, AT4G23780, AT1G79150, HSP60-2,
AT1G29660, AT2G34357, AT3G03370, AT5G50220, AT3G07810, AT4G21520, HMA4, AT1G40083, GSTU7, UGT71B8, AT1G63660, SDG37, AT3G48830, AT5G20160, AtRZ-1b, ATRBP45C, AT1G77560, ABO1, PUM1, AT4G04940, GR-RBP3, AT3G10530, MTSSB, LYM3, AT1G30760,
HSFA3, AT5G06810, Hsp81.4, AT1G20220, AT2G20710, AT1G26550, AT3G58560, CB5LP, AT4G02930, AT1G19240, AT4G37090, FIB2, WRKY60, ENDO5, AT4G15810, AT2G20110, LYM1, EMB1025, AT5G48680, SMP2, WDR55, TIM10, AT2G04650, ERF1-1, AT1G61880,
emb1273, AT1G51440, AT1G47278, FUC95A, AT1G75670, IPK2BETA, AT2G04810, AT5G22450, PP2-A12, AT1G20290, AT4G31040, AT5G61750, dNK, AT5G40155, AT4G12760, EMF2, AT1G29418, AT4G28690, AT5G64816, AT5G54450, AT2G03180, AT1G77030, NRPC1, AT3G18815, AT2G22460,
HSFA8, AT5G38070, AT3G43900, TOC75-I, AT2G35450, CPZ, GRP4, AT3G16600, HSP60-3A, AT2G42710, LURE1.3, AT2G05120, AT4G17610, AT1G65030, WR3, AT4G35940, MAP70-3, AT5G47480, AT5G64870, AT5G39840, AT3G07030, AT5G40150, AT3G47080, AT3G05060, AT1G55040,
AT4G12590, AT4G12290, AT2G18400, AT4G04670, AT5G08050, NRPC2, AHL18, AT5G44980, NRP1, AT4G27340, bZIP42, PAI3, AT5G37460, UBQ1, emb1379, AT1G62270, AT4G11630, ALE1, AT5G12890, AT1G40390, ESP, PPR40, AT1G15480, AT2G47330, AT2G34800,
ASF1B, LOJ, RLP19, AT1G05720

Regulon: TRP2 binding targets
Family: MYBrelated
GEO sample: GSM1925532
